Organism: Rattus norvegicus
Source: Rat Genome Database disease ontology annotations
Further genes annotated only to more specific terms: 1964
Evidence codes: ISO sequence orthology

Genes annotated directly (1):
- Wt1 (WT1 transcription factor): ISO PMID:19543245

Disease: Male Genital Neoplasms
Tumor or cancer of the MALE GENITALIA.
Identifier: DOID:9003125
Synonyms: male genital neoplasm; male reproductive system neoplasm; neoplasm of male genital organ; tumor of male reproductive system
Parent terms: is a male reproductive system disease; is a Urogenital Neoplasms
Child terms with annotated genes: male reproductive organ benign neoplasm (7); male reproductive organ cancer (1491); Prostatic Neoplasms (1802); Penile Neoplasms (7); Testicular Neoplasms (209)
